microRNA set: positive regulation of leukocyte proliferation
Species: Homo sapiens
Database: miEAA, miRPathDB GO Biological process mature

microRNAs (11):
- hsa-miR-34b-5p
- hsa-miR-451a
- hsa-miR-9-5p
- hsa-miR-145-5p
- hsa-miR-21-5p
- hsa-miR-34c-5p
- hsa-miR-34a-5p
- hsa-miR-146a-5p
- hsa-miR-184
- hsa-miR-126-3p
- hsa-miR-135a-5p
